Organism: Homo sapiens
Source: miEAA, GO Annotations indirect mature

microRNAs (11):
hsa-miR-4762-5p, hsa-miR-4263, hsa-miR-744-5p, hsa-miR-4282, hsa-miR-124-3p, hsa-miR-576-5p, hsa-miR-4709-3p, hsa-miR-4799-5p, hsa-miR-3124-3p, hsa-miR-20a-5p, hsa-miR-16-5p

microRNA set: glutamate 5-kinase activity (GO:0004349)
